positive regulation of transforming growth factor beta3 production (GO:0032916)
Homo sapiens, miEAA, GO Annotations mature

microRNAs (1):
- hsa-miR-149-5p
